Organism: Rattus norvegicus
Source: Gene Ontology annotations
Aspect: biological process
Evidence codes: ISO sequence orthology; ISS sequence or structural similarity

Genes annotated directly (3):
- Draxin (dorsal inhibitory axon guidance protein): involved in, ISO
- Nfib (nuclear factor I/B): involved in, ISO
- Tsku (tsukushi, small leucine rich proteoglycan): acts upstream of or within, ISS; ISO | involved in, ISO

Genes annotated directly: acts upstream of or within, ISO (5):
- Nr2e1 (nuclear receptor subfamily 2, group E, member 1)
- Plxna4 (plexin A4)
- Bhlhe22 (basic helix-loop-helix family, member e22)
- Fbxo45 (F-box protein 45)
- Wdr47 (WD repeat domain 47)

GO term: anterior commissure morphogenesis
Generation of a long process of a CNS neuron, that carries efferent (outgoing) action potentials from the cell body in one half of the cerebral cortex towards target cells in the contralateral half. This axonal process is a member of those that make up the anterior commissure, a small midline fiber tract that lies at the anterior end of the corpus callosum.
Identifier: GO:0021960
Parent terms: is a central nervous system projection neuron axonogenesis; part of telencephalon development
